# myeloid sarcoma

Organism: Xenopus tropicalis
Source: Alliance of Genome Resources disease annotations
Evidence codes: IEA electronic annotation

An extramedullary tumor of immature MYELOID CELLS or MYELOBLASTS. Granulocytic sarcoma usually occurs with or follows the onset of ACUTE MYELOID LEUKEMIA.

Associated genes (3):
- kras (KRAS proto-oncogene, GTPase): implicated via orthology, IEA based on KRAS (Hsa)
- pdgfra (platelet derived growth factor receptor alpha): implicated via orthology, IEA based on PDGFRA (Hsa)
- ccr2 (chemokine (C-C motif) receptor 2): marker via orthology, IEA based on CCR2 (Hsa)

Identifier: DOID:8683
Synonyms: Chloroma; chloromas; Extramedullary Myeloid Cell Tumor; extramedullary myeloid tumor; Granulocytic Sarcoma; Granulocytic Sarcomas
Parent terms: is a sarcoma; is a hematologic cancer; is a myeloid leukemia
